Organism: Homo sapiens
Source: CellMarker 2.0
Tissue: Skin
Condition: normal

Marker genes (1):
- KRT1 (keratin 1): experiment (PMID 32494013)

Cell type: Intermediate keratinocyte, Skin
Papers: Hair-bearing human skin generated entirely from pluripotent stem cells. Nature 2020 (PMID 32494013)
